Organism: Homo sapiens
Source: ChEA3 tissue library, cervix
Content: genes co-expressed with the factor in samples of this tissue

Co-expressed genes (300):
SPAG9, CNOT2, HECW2, TUT7, CHORDC1, FBXW7, GSDMB, PHF11, PUS10, TRAF6, CLK1, ZNF555, ZNF165, CRYZL1, GPBP1, AC105339.1, FSD1L, RSRC2, CEP83, N4BP2, POLK, PWWP2A, RP11-543P15.1, DCP2, USP15,
HPSE, MTATP6P2, KBTBD8, ATF7IP2, ZBTB21, SIGLEC5, AFTPH, FNIP1, CEP135, DDX43, RP11-705C15.2, CCDC82, ZNG1E, MTBP, MT1B, ZSWIM6, KRR1P1, ZUP1, ETFBKMT, SDAD1P1, ADAM17, C9orf85, ZBTB18, RP11-461G12.2, PIGF,
CTB-134H23.2, TEC, RSBN1L, ZNG1B, GOLT1B, CLEC17A, SRBD1, CGAS, TMEM170A, JMJD1C, RP5-1118D24.2, MT1G, IRGM, METTL25, APOC2, CHD1, RABGAP1L, TFEC, RPGR, RP11-473O4.1, MORC3, DNAJB4, SLAMF7, PPP4R1L, ANKRD28,
RP4-591B8.2, ATP2B1, RLF, GK5, XRN1, RP11-190C22.1, HIVEP1, RP11-400K9.1, ZNRF2, C9orf72, NSMCE2, R3HCC1L, MYO9A, FBXO33, KLHL6, RP11-317B17.3, ARID4B, SMC5, GPATCH11, OR7E37P, SPINK1, SETP10, TMEM74B, DMXL2, CACYBPP2,
LYSET, GAS2L3, IFT25, TANK, RP11-436J20.1, NRG3, GRM6, SAMM50P1, GPCPD1, RP11-529H22.1, ANKRD10, TMPRSS12, ZFAND2A, RPL12P21, RP4-785G19.2, HAUS3, RIT1, USF3, MRPL50, RNF141, CREBRF, IZUMO1, RSRP1, CTB-50E14.5, MRPL49P1,
RP11-713H12.2, CCDC186, SNX10, AC016739.2, USP16, UBN2, LINS1, RP11-130L8.3, IGHVII-44-3, PDC, ELOC, RAB6D, SINHCAFP2, RP11-15E18.5, NBPF25P, RP11-667K14.8, AC092881.1, CDHR3, RPL23AP70, RPS11P5, TNFRSF13B, RPL21P126, RP11-383F6.1, RP11-1085N6.1, RPL21P43,
FOLH1, AC006994.1, RP3-455J7.3, AC006994.3, RPL7P8, RP11-432F4.2, ING3, RPL23P10, CICP19, CLIC2, DNAJC5B, FCER1G, RPL5P14, UCP1, RASGEF1B, CTD-2349P21.1, NR6A1, ADAM30, RP1-95L4.3, SFR1, SRSF10P1, GLRA3, PIN4P1, BTF3P5, RP11-214N15.5,
RP11-293D9.2, NPM1P52, AC007229.3, UBTFL8, RPL7P45, AC111155.1, RP4-792G4.3, CIR1P1, TMEM50B, SOWAHA, MMP8, RNF183, RPS4XP7, RP11-640M9.4, ZFYVE16, RPS3AP54, SNRPEP6, SETP8, RP11-40H20.5, RPS26P28, GRIN2B, NIFKP6, RP11-819M15.2, TTC32, EFCAB12,
OSER1, EGFL8, TMEM38B, SLIT1, CCL22, ODR4, RP11-876N24.1, LIAS, MUCL1, UBE2W, RPS4XP20, RNMT, FAM133CP, RP11-486A14.1, UNC45B, LILRA2, PAEP, BDP1, RP11-139K1.2, MTRNR2L3, RPS19P3, ZNF267, RPL7P41, RP11-809N15.3, CEPT1,
CYP4F8, RP11-851M3.1, HLA-DPA2, ZNF681, RPL23AP65, MTATP8P2, ARFGAP3, NPM1P14, CTA-215D11.4, BMP3, ZNF169, RPS3AP22, RP11-681N23.1, OR7D2, PHACTR3, MRPS36P1, TXNP3, FGD4, IL2RG, MARCO, ANKRD22, EEF1DP1, CMB9-22P13.1, NEMF, HAMP,
HPS5, AC090498.1, FDCSP, ZNF708, YWHAZP4, NHLH2, RP4-775C13.1, CNOT4, RP3-468K18.5, RP11-488L18.1, RAPGEF6, TVP23B, PTGES3L, TEX14, RP11-630I5.1, TRIM36, CLEC2D, MTCO1P53, RP11-889L3.1, N4BP2L2, ADAMDEC1, MAP3K2, ZNF706, EIF2S2P3, RP11-119F7.3,
ULBP2, TYW1B, RPL7P7, OFD1, ZC3H8, RP3-347M6.1, RRAD, EXPH5, NPM1P5, SENP7, ULBP1, TMEM126A, RPL24P4, CEP290, FAM106A, SLC25A53, ZNF663P, RP11-248E9.7, DENND1B, DNAJB9, REXO1L1P, FCRL1, TBC1D7, ANKRD34B, USP33

Transcription factor: ZBTB43 (zinc finger and BTB domain containing 43)
